Relations of Homo sapiens DNAJC14 in MSigDB transcription factor motif sets, through Pathway Commons

DNAJC14 has its expression controlled by ATF3; ELK1; ETS2; ETV7; LEF1; MAZ; PAX4; RUNX1; SP1; TFAP4; VDR.